Organism: Homo sapiens
Source: miEAA, miRWalk GO mature

microRNAs (20):
hsa-miR-1-3p hsa-miR-122-5p hsa-miR-124-3p hsa-miR-125b-5p hsa-miR-141-3p hsa-miR-148b-3p hsa-miR-183-5p hsa-miR-185-5p hsa-miR-18a-3p hsa-miR-200a-3p hsa-miR-24-3p hsa-miR-296-5p hsa-miR-30a-5p hsa-miR-30e-3p hsa-miR-365a-3p hsa-miR-484 hsa-miR-504-5p hsa-miR-744-5p hsa-miR-769-3p hsa-miR-98-5p

microRNA set: GO0044445 cytosolic part
